PE(18:4(6Z,9Z,12Z,15Z)/18:3(6Z,9Z,12Z))
Homo sapiens, Harmonizome dataset HMDB Metabolites of Enzymes

Link: http://www.hmdb.ca/metabolites/HMDB09193
Set type: metabolite
Association: protein-metabolite associations by manual literature curation
Measurement: association by literature curation

Genes (42):
- PLA2G2D (phospholipase A2 group IID)
- ATP8B2 (ATPase phospholipid transporting 8B2)
- ATP8A1 (ATPase phospholipid transporting 8A1)
- PLSCR1 (phospholipid scramblase 1)
- PLD4 (phospholipase D family member 4)
- ATP8B4 (ATPase phospholipid transporting 8B4 (putative))
- NAPEPLD (N-acyl phosphatidylethanolamine phospholipase D)
- PLD2 (phospholipase D2)
- PLSCR3 (phospholipid scramblase 3)
- PLA2G5 (phospholipase A2 group V)
- ATP10D (ATPase phospholipid transporting 10D (putative))
- PLA2G4A (phospholipase A2 group IVA)
- PLA2G3 (phospholipase A2 group III)
- ATP11B (ATPase phospholipid transporting 11B (putative))
- PLA2G10 (phospholipase A2 group X)
- SELENOI (selenoprotein I)
- PEBP4 (phosphatidylethanolamine binding protein 4)
- ATP8B3 (ATPase phospholipid transporting 8B3)
- ATP8A2 (ATPase phospholipid transporting 8A2)
- ATP10B (ATPase phospholipid transporting 10B (putative))
- ATP10A (ATPase phospholipid transporting 10A (putative))
- ATP11A (ATPase phospholipid transporting 11A)
- PEBP1 (phosphatidylethanolamine binding protein 1)
- PLSCR2 (phospholipid scramblase 2)
- PLA2G1B (phospholipase A2 group IB)
- PLD3 (phospholipase D family member 3)
- ATP8B1 (ATPase phospholipid transporting 8B1)
- ATP9A (ATPase phospholipid transporting 9A)
- ABHD4 (abhydrolase domain containing 4, N-acyl phospholipase B)
- PLTP (phospholipid transfer protein)
- CEPT1 (choline/ethanolamine phosphotransferase 1)
- PLD1 (phospholipase D1)
- PLA2G2E (phospholipase A2 group IIE)
- PLSCR5 (phospholipid scramblase family member 5)
- PLSCR4 (phospholipid scramblase 4)
- PLA2G6 (phospholipase A2 group VI)
- PISD (phosphatidylserine decarboxylase)
- PLA2G2F (phospholipase A2 group IIF)
- PEMT (phosphatidylethanolamine N-methyltransferase)
- ATP11C (ATPase phospholipid transporting 11C (ATP11C blood group))
- PLA2G12B (phospholipase A2 group XIIB)
- PLA2G4B (phospholipase A2 group IVB)
